Set: HDAC11-AS1
Species: Homo sapiens
Database: Enrichr library lncHUB lncRNA Co-Expression
Set type: genes whose expression correlates most with the named gene across public RNA-seq samples
Resource: https://amp.pharm.mssm.edu/lnchub/

Genes (100):
ZNF747, ARIH2OS, ABHD16B, H2AC25, TMEM115, RPUSD3, SIRT5, CNBD2, ZNF777, USP19, OXLD1, MCRIP2, PARS2, RPP25L, ZFPL1, TMEM187, NPRL2, CHCHD4, HDAC11, MRPS34, NDUFB10, ATP6V0C, TCTA, IFRD2, UQCC4,
TBL3, NME6, TIGD5, HDDC3, TUFM, ELP6, SAMD10, LSM3, ANKRD16, TMEM141, RPUSD1, NUDT22, TMEM42, JMJD4, EEF2KMT, PEX39, WDR24, CCDC71, C11orf71, PYCR3, TRMT61A, CCDC51, TYSND1, ZNF174, MOSPD3,
C15orf61, MACROD1, CUTA, TEX264, THAP4, METTL25B, SUMF1, UQCRC1, NUBP2, GFER, TSSK6, TMEM129, PGP, SCAND1, BOLA1, SDHAF1, FAM3A, APEH, ANTKMT, NAXE, COX8A, NAA80, GPS1, THUMPD3, DNAJC30,
SETMAR, MBLAC1, ZNF771, HAGHL, SLC33A2, CYB561D2, DNASE1, SLC25A39, DHX30, ZNF768, ABHD11, INCA1, ABHD14B, TADA3, ADCK2, C19orf73, UFSP1, HYAL3, C20orf144, SPIN2B, NECAB3, NDUFAF3, MLST8, OXSM, SWSAP1
